Regulator: MCM2 (minichromosome maintenance complex component 2)
Organism: Homo sapiens
Source: RegNetwork

Targets (39):
- AKAP8 (A-kinase anchoring protein 8)
- CCNB2 (cyclin B2)
- CDC45 (cell division cycle 45)
- CDC6 (cell division cycle 6)
- CDC7 (cell division cycle 7)
- CDK4 (cyclin dependent kinase 4)
- CDK6 (cyclin dependent kinase 6)
- CDKN2A (cyclin dependent kinase inhibitor 2A)
- CPSF1 (cleavage and polyadenylation specific factor 1)
- DBF4 (DBF4-CDC7 kinase regulatory subunit)
- GNB5 (G protein subunit beta 5)
- GTF2B (general transcription factor IIB)
- GTF2H1 (general transcription factor IIH subunit 1)
- H3-4 (H3.4 histone, cluster member)
- KAT7 (lysine acetyltransferase 7)
- MCM10 (minichromosome maintenance 10 replication initiation factor)
- MCM2 (minichromosome maintenance complex component 2)
- MCM3 (minichromosome maintenance complex component 3)
- MCM4 (minichromosome maintenance complex component 4)
- MCM5 (minichromosome maintenance complex component 5)
- MCM6 (minichromosome maintenance complex component 6)
- MCM7 (minichromosome maintenance complex component 7)
- MOB4 (MOB family member 4, phocein)
- MPP3 (MAGUK p55 scaffold protein 3)
- ORC1 (origin recognition complex subunit 1)
- ORC2 (origin recognition complex subunit 2)
- ORC3 (origin recognition complex subunit 3)
- ORC4 (origin recognition complex subunit 4)
- ORC5 (origin recognition complex subunit 5)
- ORC6 (origin recognition complex subunit 6)
- PHC2 (polyhomeotic homolog 2)
- PLK1 (polo like kinase 1)
- RAD52 (RAD52 DNA repair protein)
- RPA1 (replication protein A1)
- RPA2 (replication protein A2)
- RPA3 (replication protein A3)
- RPS4X (ribosomal protein S4 X-linked)
- SNF8 (SNF8 subunit of ESCRT-II)
- TBP (TATA-box binding protein)
